Rigors
Homo sapiens, Human Phenotype Ontology gene annotations

Severe chills with violent shivering. A rigor is an episode of shaking or exaggerated shivering which can occur with a high fever.

Identifier: HP:0025145
Synonyms: Rigours
Parent terms: is a Chills; is a Shivering

Genes with this phenotype in their diseases (2):
- HADHA (hydroxyacyl-CoA dehydrogenase trifunctional multienzyme complex subunit alpha): Mitochondrial trifunctional protein deficiency (ORPHA:746, very rare)
- HADHB (hydroxyacyl-CoA dehydrogenase trifunctional multienzyme complex subunit beta): Mitochondrial trifunctional protein deficiency (ORPHA:746, very rare)
